GO term: regulation of Ral protein signal transduction
Species: Macaca mulatta
Database: Gene Ontology annotations
Description: Any process that modulates the frequency, rate or extent of Ral protein signal transduction.
Identifier: GO:0032485
Parent terms: is a regulation of small GTPase mediated signal transduction
Regulates: regulates Ral protein signal transduction
Aspect: biological process
Evidence codes: IBA biological aspect of ancestor; IEA electronic annotation

Genes annotated directly (2):
- RALGPS2 (Ral GEF with PH domain and SH3 binding motif 2): involved in, IBA
- RALGPS1 (Ral GEF with PH domain and SH3 binding motif 1): involved in, IBA; IEA
